Organism: Homo sapiens
Source: Harmonizome dataset DISEASES Text-mining Gene-Disease Association Evidence Scores
Set type: disease
Association: gene-disease associations from automated text-mining of biomedical literature
Measurement: association by text-mining

Genes (143):
UBE3A SNRPN GABRB3 UBE2S UBE2K GABRA5 NIPA2 USP29 MECP2 HERC2 APPL1 ATP10A MKRN3 SLC9A6 ASIC1 NIPA1 NEURL4 NDN SLC9A7 GABRG3 TUBGCP5 SNURF CYFIP1 OCA2 GOLGA6L2
PRKN EPS15L1 CDKL5 ZRANB3 PTER ARC NSMCE3 LUZP2 ZNF451 PEG3 ATP5MG NPAP1 CHRNA7 KANSL1 NXPH1 UBE3C ARID4B SLCO3A1 PARN PRDM9 MAPK6 UBE3B ZC3HC1 CXXC1 DEXI
ZDHHC17 EPHA6 CHRFAM7A CAMK2G ADSL UCHL5 HERC1 TUBA1C NPY2R ZFP57 TUBA1B PLXND1 UBE2A NEUROG2 CAPRIN2 FMR1 HIF1AN GLRA1 HOXB9 TCF4 CDKN1C MEF2C FOXG1 RAB3GAP1 NLRP2
MBD5 BHLHE22 GAB1 UBE2H ARID4A PSMD4 AGO2 EHMT1 SIN3A IL1RAPL1 SLC9A9 IGF2R ECT2 PVALB ZEB2 NLRP7 MS4A1 RYR3 GABRD ATRX SLC12A6 ST6GALNAC1 ANK3 HOMER1 LAPTM4B
CLCN2 CTCFL SCN8A H2AC7 H2AC14 SATB2 H2AZ2 H2AB2 MRS2 MACROH2A2 H2AB1 H2AC12 H2AJ HAS3 H2AC17 PRC1 H2AC8 H2AC4 H2AC11 AKR7A2 DLX5 GABRG2 ASPM MACROH2A1 FLAD1
PCNT SLC9A1 SNAI2 HTR2C ID4 WDR20 CALB1 LIG1 NRXN1 FXYD1 LRPAP1 NR4A2 RGMA CASK UBA52 GNAS HES5 PTGDR

Gene set: angelman syndrome
OMIM mapping confirmed by DO. [SN]. (Human Disease Ontology, DOID_1932)
